Organism: Homo sapiens
Source: Harmonizome dataset GO Molecular Function Annotations 2023
Set type: molecular function
Association: gene-molecular function associations from curated gene annotations
Measurement: association by literature curation

Genes (17):
- SLC4A11 (solute carrier family 4 member 11)
- AQP9 (aquaporin 9)
- AQP11 (aquaporin 11)
- AQP6 (aquaporin 6)
- AQP8 (aquaporin 8)
- AQP2 (aquaporin 2)
- AQP3 (aquaporin 3 (Gill blood group))
- AQP7P3 (aquaporin 7 pseudogene 3)
- AQP7 (aquaporin 7)
- TNPO1 (transportin 1)
- AQP5 (aquaporin 5)
- PDPN (podoplanin)
- SLC5A1 (solute carrier family 5 member 1)
- LOC100509620
- AQP4 (aquaporin 4)
- AQP1 (aquaporin 1 (Colton blood group))
- AQP10 (aquaporin 10)

Gene set: water transmembrane transporter activity
Enables the directed movement of water (H2O) from one side of a membrane to the other. (Gene Ontology, GO_0005372)
Link: http://amigo.geneontology.org/amigo/term/GO:0005372
